# response to growth hormone

Organism: Homo sapiens
Source: Harmonizome dataset GO Biological Process Annotations 2015
Set type: biological process

Any process that results in a change in state or activity of a cell or an organism (in terms of movement, secretion, enzyme production, gene expression, etc.) as a result of a growth hormone stimulus. Growth hormone is a peptide hormone that binds to the growth hormone receptor and stimulates growth. (Gene Ontology, GO_0060416)

Genes (10):
SLC34A1 STAR IGFBP5 F7 AKT1 BDH1 CPS1 TRIM16 ASS1 CACYBP

Link: http://amigo.geneontology.org/amigo/term/GO:0060416
